protein localization to postsynaptic membrane (GO:1903539)
Caenorhabditis elegans, WormEnrichr library Coexpression Predicted GO Biological Process 2018

Set type: genes predicted for the term from their co-expression with genes already linked to it

Genes (175):
aars-2, abce-1, abcf-3, acl-8, acly-1, acly-2, agef-1, alkb-8, atx-2, C01F1.6, cand-1, cars-1, ccct-1, cdc-48.1, cept-2, chc-1, clh-5, clp-7, cmtr-1, cnt-1, cogc-1, cogc-4, copa-1, copb-1, copb-2,
copd-1, copg-1, cra-1, cul-3, cyld-1, dab-1, daf-2, dagl-2, dhhc-7, dhhc-8, dkf-2, dnj-25, dyn-1, ears-1, eat-17, eat-6, eelo-2, egl-10, egl-4, ego-2, eif-3.B, elo-3, epg-3, epg-5, erfa-3,
erm-1, F22G12.4, F44E7.4, farl-11, fbxl-3, fln-1, gap-3, gcn-1, gld-4, gmps-1, gpa-16, gsy-1, hecd-1, hip-1, hipr-1, hpo-11, hsp-1, hsp-6, hsp-90, hxk-2, ints-1, itsn-1, K02F3.2, kars-1, klf-1,
laf-1, let-711, lin-41, lis-1, marc-6, mars-1, max-2, mbl-1, mca-3, mdh-1, men-1, mrck-1, mrp-4, mrp-7, nep-2, nhl-2, nkb-1, npp-14, npp-9, nprt-1, nsun-2, ntl-3, nuo-5, nxf-1, pad-1,
par-1, par-4, pezo-1, phka-1, phkb-1, pifk-1A, pigw-1, pitr-1, plx-1, pmr-1, pod-2, pph-5, ppk-3, psme-4, pygl-1, R06F6.8, rab-1, rabx-5, rack-1, rbc-1, rde-12, rle-1, rme-1, rml-1, rpl-7,
rpl-9, rpn-1, rps-3, rps-4, rps-5, sec-16A.1, sec-23, sec-31, sel-2, skih-2, skn-1, smg-1, snf-6, spl-3, sqd-1, sqv-6, srpa-72, T04A8.7, T05H10.1, taf-6.2, tars-1, tat-5, tbc-14, tftc-1, top-3B,
tpi-1, trpp-8, tsg-101, tsn-1, ttc-7, tub-2, uba-1, ubr-1, unc-116, uso-1, vacl-14, vbh-1, vps-11, vps-15, vps-50, vps-54, wars-1, wve-1, xpd-1, Y41D4A.4, Y54E2A.4, Y56A3A.2, Y59C2A.2, zyg-8, zyg-9
